regulation of lactation
Macaca mulatta, Gene Ontology annotations

Any process that modulates the frequency, rate or extent of lactation.

Identifier: GO:1903487
Parent terms: is a regulation of body fluid levels; is a regulation of secretion; is a regulation of multicellular organismal development
Regulates: regulates lactation
Child terms with annotated genes: positive regulation of lactation (1)
Aspect: biological process
Evidence codes: IEA electronic annotation

Genes annotated directly (1):
- OAS2 (2'-5'-oligoadenylate synthetase 2): involved in, IEA

Further genes annotated to more specific terms (1):
PRL
